Organism: Danio rerio
Source: ZFIN single-gene phenotypes, by affected structure or process
Aspect: biological process

Genes whose perturbation gives this phenotype (4):
- noto (notochord homeobox): (delayed) noto<n1/n1> ZDB-PUB-010705-7
- shha (sonic hedgehog signaling molecule a): (process quality) shha<tbx392/tbx392> ZDB-PUB-010705-7; (delayed) shha<tbx392/tbx392> ZDB-PUB-010705-7
- six1b (SIX homeobox 1b): (disrupted) AB + MO4-six1b ZDB-PUB-080922-1; (disrupted) AB + MO5-six1b ZDB-PUB-080922-1
- tbxta (T-box transcription factor Ta): (delayed) tbxta<b160/b160> ZDB-PUB-010705-7

Further genes annotated to more specific terms (103):
tur, lmod3, kirrel2, sil1, buf, tm4sf5, jam2a, ttn.1, slp, smyd1a, hspg2, mef2cb, inpp5ka, mymx, gpc4, vangl2, fapz, bmp2b, fxr1, mylk3, cert1a, orai1b, lamb1a, dock5, pgam2,
dock1, unm_tu254, smyd2a, flii, crkl, dmd, obscnb, nr2f1a, mef2ca, sne, unm_tg248c, slw, ambra1a, scn12aa, ttn.2, tmem88a, sky, unm_tm271b, hsp90aa1.1, nkx2.7, lnc.lemp, hem, nfixa, dpf3, gjd6,
ctsd, actn2b, unm_te252, hspb7, isl1a, cmlc1, fub, ndrg4, cbfb, crk, lama2, popdc2, unm_tt254b, boc, tmod4, ruz, smyd1b, ninj1, cxcr4a, unc45b, myod1, ambra1b, dus, plekho1b, mef2aa,
ctr9, gata6, f11r.1, tnni2a.4, rbm24a, myo18b, dld, tnnc1a, mah, dag1, selenon, gli2a, unm_tb222c, nup210, hel, lamc1, chrnd, tnnt2c, hand2, washc4, naca, mymk, unm_tj254, rac1a, nphs1,
jam3b, scn5lab, flncb

Phenotype: striated muscle cell differentiation
The process in which a relatively unspecialized cell acquires specialized features of a striated muscle cell; striated muscle fibers are divided by transverse bands into striations, and cardiac and voluntary muscle are types of striated muscle.
Identifier: GO:0051146
Parent terms: is a muscle cell differentiation
Child terms with annotated genes: myotube differentiation (53); striated muscle cell development (83); cardiac muscle cell differentiation (18)
